Organism: Schizosaccharomyces pombe
Source: PomBase single-locus phenotype annotations

Genes whose perturbation gives this phenotype (1):
- rad17 (RFC-like checkpoint protein Rad17): rad17-d14 (amino_acid_mutation, Not assayed or wild type, microscopy) PMID:10683155

Phenotype: abnormal mitotic cell cycle regulation during cellular response to ionizing radiation during mitotic S phase
A cellular response phenotype observed in the vegetative growth phase of the life cycle in which the regulation of the mitotic cell cycle in response to ionizing radiation exposure during mitotic S phase is abnormal. Normally, cell cycle progression is slowed or arrested transiently following exposure to ionizing radiation. The most common abnormality is for the cell cycle to progress as in the absence of ionizing radiation.
Identifier: FYPO:0004551
Synonyms: abnormal cell cycle regulation during cellular response to ionizing radiation during mitotic S phase; abnormal mitotic cell cycle delay following ionizing radiation during mitotic S phase; abnormal mitotic cell cycle regulation during cellular response to ionizing radiation during mitotic S phase during vegetative growth; abnormal mitotic cell cycle regulation during cellular response to IR during mitotic S phase; abnormal mitotic cell cycle regulation in response to ionizing radiation during mitotic S phase
Parent terms: is a abnormal mitotic cell cycle regulation during cellular response to ionizing radiation
